Transcription factor: AHR (aryl hydrocarbon receptor) (part 1 of 4)
Species: Homo sapiens
Database: TFLink, small- and large-scale evidence

Targets (12737):
GLT8D2, C9orf85, SEPTIN8, ACOT8, GRIN2D, MUC1, GRIP2, ARPC1B, GTF3C2, TIGIT, KEAP1, NTAQ1, MTIF2, PTPRN2, TPR, ZNF878, TXN, SBK2, PPP1CA, ZNF566, TENT5C, TBC1D10B, TNPO3, CNGB1, PPIL6,
FIRRM, PIKFYVE, JPH3, JSRP1, SNRPE, ADAT1, OS9, STARD7, TMEM14C, VMA12, SLC25A21, DAXX, XKR3, OSBPL2, CELF6, LRRIQ3, MATCAP2, NUCB1, STPG3, KLK4, EPB41L4B, LCP1, GPALPP1, PI3, GBF1,
PUDP, PIP, RIOX1, SCYGR10, S100A8, PCDH1, PLK1, NUS1, CMSS1, FRY, STK32B, RPN2, TSSK4, TRIM4, SLC7A5, MEX3A, PPM1F, TTLL12, DNAJC3, RNF212B, TUBB2A, CHST8, SLC38A2, MCM10, CRYGD,
ZCWPW1, SNX4, MSL2, EFCAB10, ZFYVE1, FSTL3, CAPN11, RPUSD3, STEAP3, CYP4A11, SYCE3, C9orf72, LTBP3, CFAP410, TSPAN33, DRAM1, CARD8, DSN1, MCCC1, PPM1H, DPP3, PPP1R36, RSL1D1, KLF7, FOXK1,
TRPC1, METTL13, ERMARD, SCG3, MAF1, ATP2B2, IDH2, BDKRB2, VEGFC, NAGPA, ERCC5, LSM4, VPS53, RPL13A, AQP7, RALBP1, CMTR1, POLR2K, ARL6IP4, WNT10B, RAB7B, OAZ2, PIGL, BLTP2, CSRP1,
SLC31A1, OGFOD3, ZNF692, MAPKAPK2, EVI2A, H1-0, CLHC1, HAGH, TPX2, CFAP65, SPCS1, LACTB2, MRPL46, NUFIP1, ACP5, ZP3, KIZ, ZNF251, WHAMM, BCL2A1, NUAK2, AKAP17A, LPAR2, TMEM245, REC114,
NLGN1, ANXA2, KLF15, ABHD15, MAGT1, CLP1, MRPS30, ACBD6, CCT6B, SYDE2, CFAP99, GABRB3, CTBP2, PRKG2, LFNG, TTL, TAF3, PAICS, ZFP91, ZGRF1, TMEM222, RALGAPA2, MPIG6B, CYTH2, RRP7A,
NOL8, SLC2A6, ARF6, DNAJC25-GNG10, PRPF38A, TYW5, OR5L2, SLC34A1, GZMK, CCDC50, SUPT5H, GPATCH11, SLC25A36, MRPL21, ARL3, FBF1, LRP12, ATP2A3, IRF2BPL, TM2D2, BLOC1S1, DIDO1, ANKRD36B, PPP1R1A, TTBK1,
NPAS2, PPP1R7, ORC4, C1QTNF5, NACA2, TRAV8-3, GFPT1, TFIP11, IQCK, ITGB4, CIART, TUBB4A, SLC5A6, PIGM, SPON2, TNFAIP2, SIRPD, CARD19, SMYD3, MC2R, ZIC4, ST3GAL6, CYP20A1, IRX5, ANKRD46,
STC1, KRABD5, RNASE2, ADSS1, PTPN18, ATXN7L1, RNF207, PPP1R37, ZNF107, LMAN1, RBM34, RSPRY1, APH1B, MNS1, SLX9, CRIPAK, SLCO1B7, CEP350, COA1, QTRT2, RAD52, LRMDA, SMIM36, ALKBH4, MAFF,
OTOL1, PSMB3, NIT1, ERO1B, UBAP2, PRR14L, ATG2B, ZNF7, VPS45, SPIC, CTC1, PALLD, ASCL2, GDAP1, CRELD1, ZNF248, EXOG, GPSM3, DIABLO, IRF2BP1, KLHDC10, KLC1, NEDD1, SPDEF, RANGAP1,
NDUFS7, CDCA7, SIAE, CMTM7, ESR1, ABHD8, CDK20, ZFP1, SLC38A7, DYRK1B, PPFIA1, CCDC12, DNAI7, TTC16, LRRC71, MFF, RHOT2, BRAF, APEX1, HAPLN3, ST6GALNAC6, ZNF20, MESD, RECQL5, GRWD1,
ATXN1, CARS2, RDX, TMEM218, VPS25, TSC1, HSF4, TAF6, ACVR2A, ARL4A, MAEA, SPMIP4, SEMA3D, THSD4, WDR26, KLHL2, ZNF273, ZNF621, RPS18, AGAP1, TRIM50, PPP1R9B, MED16, AP1S2, ADIPOQ,
ZNF114, FAM187A, PKIA, MAS1L, NECTIN4, SLC35E1, C8orf82, PODXL2, ITGB5, SLC13A5, ARL16, UCHL1, DHPS, FAM20B, HNRNPA2B1, PRRT1, CD40, MT-CO3, MRPL1, B2M, GLI1, RANBP10, JPH1, GMPPB, RNF20,
SNRPD3, PDZK1, RNF126, MFAP2, RIOX2, ENO1, NDUFB7, LZTS3, SHISAL2B, DDX60L, LONP2, CXCL8, TICRR, PKNOX1, ATP8A2, IGFBP3, BLCAP, SSB, PTGER4, VSTM2A, CAMKK1, MYOZ3, SOD2, PDE8B, NDUFS4,
EML2, TMOD3, IFT22, PIP5K1A, CTPS1, MRGPRF, NAA30, MAP3K7, CYP3A43, NOP2, LMAN2, FOXD3, FNTB, CFAP54, GATAD2A, CAV2, SNTB1, HNRNPH2, AIMP2, CHMP2B, PPOX, LMNB2, GLMP, SMC4, MAPK1IP1L,
CTH, RPL17-C18orf32, BCL2L2, DCAF17, NIBAN1, CEMIP2, UBE2O, WNT5A, EFR3B, TSLIG3C, TBL1X, GFAP, GSTA4, APOD, CCSAP, SLCO5A1, STRN, SERPINB9, IL1RAPL1, USP1, PTGES3L, DENND4C, SLC25A48, FBXO5, IFT81,
DUS1L, FAM9B, HSD3B7, TRPC7, RFXANK, GLOD5, METTL6, NEO1, ELF3, ZNF614, C1orf174, DCAF13, TASL, ZNF771, ISOC1, TSPAN13, ASDURF, UBQLN4, AAAS, RNLS, C18orf21, NOVA2, ZNF805, FKBP15, RPL32,
MRPS18C, ATP11B, RPL17, BEND6, CTDP1, CCDC180, BIN2, DESI1, ANKS6, KHK, CYBA, ZNF17, ZFP41, NCAM1, FBXO24, ROBO3, ZNHIT2, PRKG1, STON1, YIPF6, TPI1, TMEM134, AMOTL2, EPHA10, ZXDC,
GMPS, ADAM33, ARL6, AQP4, TMEM144, EPYC, PPP1R15B, TMEM62, MED13, SEH1L, SHC1, MTUS2, OR4K17, DCAF15, PXDN, P2RX6, EIF4H, IL36B, PKIB, HSPB2, UTP15, MPHOSPH9, PCCB, COQ8B, TMCO1,
PARP14, PFDN4, HAUS5, PAM, SLC23A2, PKP2, FXR2, TIMM9, SEC23A, GZMB, ZDHHC17, ZNF747, CFAP210, SHANK2, SNRPB, COL22A1, KAZALD1, PPP2R3C, SLC30A1, PRCP, SMARCD3, MRPS12, BCDIN3D, ASB13, MYEF2,
TMEM25, TMEM268, TMEM132E, SNTG1, SLC19A1, MAP3K7CL, CHRNA4, TTLL13, PDPR, ZFAND6, MTPAP, ZNF689, KAT8, MSRB2, FAM53A, ARL4C, TAFA2, FOXA1, PARP2, APCDD1L, PRTFDC1, CTNS, LDHA, ERAP2, EOLA2,
ZNRF2, OTULIN, VSIG10, USPL1, TTLL10, GTF2F2, EPS8, STK17B, ZSWIM1, MYRFL, FANCL, GOLT1A, PTBP3, FSIP1, PEX7, POU5F1B, ATIC, TFAM, IRS2, CLK1, PIP4P2, TERF2, ANKDD1A, ZNF688, ZNF503,
FAM204A, PCSK2, CD47, ZNF768, YJU2, MSH6, LIN7A, RAP2A, BMS1, TMEM267, SLC9A8, WWP1, SMIM10L1, SLC19A2, SLC35D2, HSPA12A, DDOST, IL17REL, CHKB-CPT1B, HYAL2, RRAS, ARHGEF26, CCDC140, SNRK, XPNPEP2,
THOC7, EIF5, ZNF563, INPP5J, RNF157, PYGO2, ZNF709, RPL37A, CPSF1, LRRC24, CHRNB1, HMGCS1, PPARGC1B, SMUG1, SELENON, SMYD5, LTBP2, HS6ST2, TRIM27, SORL1, CUX1, IL16, ZMYM4, GRB2, HDAC1,
INAVA, BOP1, ZC3HAV1, FPR2, FBXO3, C17orf67, PAFAH1B1, SF3A1, FAM110C, RNF115, PSMD9, NR2C1, CCNI, MIPEP, SASH1, TRAIP, CEMP1, ATXN7L3B, SEC16A, RAVER1, SFXN1, TAF1, TP63, SHLD3, ATXN2L,
BTN2A1, MRPL39, ANKRD12, TAS1R1, KIF15, RHBDF1, WDCP, SLC35E2A, MLH1, MACC1, RALGDS, CBR4, RBMS3, APPBP2, LRFN4, ERH, UTP25, TMEM210, ZNF446, WASF3, TCOF1, TNFSF15, ARAP3, TTLL3, SLC2A3,
NDST3, MPND, DDX18, SNAI3, KIAA0825, CNOT6, NCOA4, DUSP6, RPIA, RTL8C, PDCD6IP, HDAC8, SIDT2, RRP36, RFK, PRR15, GLOD4, EEF2KMT, DET1, CENPN, UBE2J2, HAPLN1, CREB3L1, CFAP47, DRICH1,
DARS1, YIPF4, FASTK, CCL15-CCL14, GEMIN7, AGTPBP1, SV2B, DEFB132, RESF1, CCNT1, NFE2L2, THAP6, HS1BP3, WBP1L, AP2A2, EXOSC5, HSPE1, PLP1, FNDC11, NXPH2, TMEM253, ABCC1, KIF23, GPR150, RRP9,
SLC25A33, STRIP1, NFE2L3, BRAT1, ATAD3A, PASK, COPS7A, TBC1D22B, RPL3, ZNF891, CFAP157, FLNA, HS3ST3A1, HCN3, LECT2, AP5S1, NME1, PHC1, ZNF274, SYT17, ELOF1, AFF1, HMGN4, METTL5, PATJ,
FAM135B, HLCS, CENPV, ACP3, SALL2, SUSD4, TGFB3, GPCPD1, KIF22, GPR160, SEMA3F, P4HA2, NBPF3, NAPRT, DNAJB9, MRPL13, LRRC10, TMPRSS6, RFC5, ZNF525, NFKB2, PGM2L1, DRC10, ARL14, ICA1L,
IMMP1L, CD58, RASL10A, FBXO31, CFAP57, TXLNA, ADAT3, NDUFS6, PPM1A, PLCG2, EPHB1, ATP2B4, ALOXE3, SLC28A1, ALS2CL, MT-ND4, CAP2, PLCG1, NECTIN3, CFAP43, TMEM33, RCCD1, KIF14, NDUFAF2, HES5,
SELL, BFSP2, ZNF106, RACGAP1, CELF5, DHRS4L2, MRPL28, KHDC4, FAM184A, FAM120B, FTCDNL1, COA7, TRAJ43, STOML2, CCT5, OR7A10, ABHD14A-ACY1, WASHC2C, WDR44, CDC42EP2, ENPP5, MDH1, RHOBTB3, SNAI2, HSPH1,
WNK1, WIZ, SLC10A3, RBM28, HPSE, PERP, TIMM44, TNNI3K, PRDM2, FAF1, ATP6V0A2, LRCH1, FAM13B, TMEM130, TMEM128, TPST2, COX20, DNAJC16, STX17, CD320, FAM162A, SFTPB, ENKUR, WDR82, ANO7,
RBM3, POM121, AKAP3, TMEM18, ANKZF1, ANKRD49, TRGV9, ANXA6, IFFO1, ACBD5, GAS2L3, TNFRSF17, LBR, ZMYM6, SACK1B, CBLB, MAPK8IP1, C2CD3, CDK5, DNAJC14, WAPL, GSTK1, HPN, SLC35E3, ZFP30,
H2AC12, ATAD5, SPINT2, FAM216A, ORAI2, RUBCN, ZBTB24, SCYL3, SLC5A1, AKR1A1, EMC9, HELLS, PIDD1, CDC42EP4, WDR24, TOR3A, SLC43A1, PCDHB13, CSNK1A1L, ARPC4, GGA2, CEP44, SCAP, FAM222A, MAML3,
ALDH8A1, TMEM68, MYL12B, RAB39B, ATP10D, CIAO1, GABRE, MEAK7, NMI, MAP7D2, ETS2, GIGYF2, ACER3, CCR7, ERLEC1, CDC45, IER3, ARFGEF3, UNC13B, FAM89B, FOXF2, RAB3B, CLDN15, FAM86C1P, TRBJ2-1,
EGLN2, KRTAP3-1, ARCN1, STX8, MCRS1, TRIM21, FHOD1, ANKH, BPHL, C2CD4A, TMSB15B, UPK3B, CSAD, CD2BP2, H2AC21, MPDU1, CDK2, PPM1E, ARMH3, GPS1, TRDMT1, SCAND3, NSUN3, CSRNP3, ARL1,
NDC1, CPD, HOXA10, TOPORS, CFH, ESCO2, SART1, HELB, EIF4E1B, PPP1R3B, LTK, STK11IP, RANBP17, HCAR1, NLK, TMEM67, ASCC3, RPS6KA4, CDK7, TPGS2, CAPN10, GCHFR, CHMP1A, ZNF296, SHCBP1,
EIF2AK4, SOCS2, SIAH2, ABHD4, RMDN3, CYP27C1, ANO3, MATCAP1, KLHL21, YIPF2, CMTM3, FAM217B, DTL, CCDC124, LMNB1, EI24, ILRUN, MBNL3, PSMB4, SPIN1, FAM111B, PANX1, PTPRF, ALG5, ZFC3H1,
CLIP4, SUPT6H, CCDC57, C6orf136, NAMPT, TIGD5, KLHL23, CIITA, ZMYND15, MS4A18, ZNF384, SEC14L5, ELF4, IRF3, ING2, XPNPEP1, GCC2, MYH10, TRMT10C, LOC440313, DGKH, ELMO1, CDC42SE1, CHTF18, IGKV6D-41,
OR5L1, GANAB, GADD45B, LAP3, ZNF782, CASKIN2, SP110, SHF, EPHX2, PJA2, LAPTM4B, EFL1, WAC, FBXO28, COX6B2, SIX5, ANKLE1, ARHGEF12, ABI3, ADAM29, ABCC5, EXTL2, SAXO6, ARHGAP22, TCF7,
MED6, CAMKMT, EEF2, GPR25, GPRASP3, TROAP, NEIL2, LEMD2, SEM1, SLC25A42, CCL16, SLC35B3, FLT3LG, PCP4L1, NRSN1, LYRM7, LIN37, IL21R, ODAD3, MEA1, RAB11FIP2, OSBPL10, EPB41L5, FH, RPL14,
MROH7, TSHZ3, NABP2, PRUNE2, SGPP1, MRPL10, SVIP, ENPP1, TOMM70, GXYLT1, FAM185A, RNF138, NR1H2, TADA3, PROCR, FMNL1, ERGIC1, MCM8, TK1, ZSCAN4, DCUN1D4, WASF1, TGIF2-RAB5IF, NFYB, SYNM,
DNAAF8, ECHDC2, SLC25A17, ALG2, RIMS3, METTL18, WSB2, PNRC2, BLTP3A, OR7D2, CCDC144A, RPS15A, DAGLB, ADAMTS1, IFI27, FAM81A, TTC28, PABPC4L, DHRS9, CENPP, DAPP1, NHSL1, MFSD11, TMEM243, TLE4,
PSMC2, ZFYVE21, ACTR8, RAPGEF4, PLK4, CAND1, UQCC4, MRPL48, PAH, THY1, KDM6A, TIAL1, MYORG, LRRC9, AURKB, RTN4RL1, SFTPC, ETV5, JRK, CAPN12, CDC23, CCL28, COL6A1, RBBP5, PCNP,
PEX2, H2BC11, LINC03043, SLC7A8, FKBP1A, RNF113A, BARD1, MCUB, HEXIM1, JAKMIP3, SQSTM1, NECTIN2, RNFT1, TRIP11, PRSS46P, ATP5MC1, MTRF1L, TTYH1, RGS14, PFKM, SMIM32, DOCK10, RHEX, DNAJC17, NQO2,
CCDC88B, MAD2L1, EDEM2, TEX19, EBPL, SMAD6, GTF2E1, ADISSP, B4GAT1, MAOA, QTMAN, VWC2L, RAB15, SYT8, LAS1L, CENPQ, KCTD7, ZNF552, CHRNA9, KIAA1755, CEPT1, TFDP2, DNAJA1, MACF1, LHPP,
ACAT2, RTEL1-TNFRSF6B, PNLIP, DDHD2, GPAT4, RAB4A, ZNF491, NEU1, PATE2, ACOT6, ILK, ZYX, WASF2, APOC2, NFKB1, OXSM, KCNJ10, SANBR, YY1AP1, ABHD5, PPP4R4, FBRS, CNOT9, HBS1L, RLF,
EXOSC10, SNRPD2, ZNF146, PPM1J, CPA6, ZNF511, SPX, RIGI, KBTBD3, ATP8B3, ERP27, DENND2B, SAMD10, FOXM1, TMEM156, ELF5, ZNF117, CILK1, RNF208, RBM27, MUS81, DRG1, EXOSC7, MRS2, RPL41,
UBE2E1, SNX15, ATXN3, CYS1, SREK1, GOLGA1, AP2M1, GAB1, CHN1, BRD2, SF3B6, POMZP3, ALPK2, SOD1, MOV10L1, LMBRD1, ZNF586, PLCB4, ZBTB25, RIF1, JAK3, TRAF3, SHROOM2, FXYD5, RBM12,
NOX5, CPAP, TPPP, NDUFA2, RPL36A-HNRNPH2, IRF8, COQ2, MYEOV, TMEM14B, RETREG2, CA1, RAB43, NPAS1, CDKL3, JADE1, CAMTA1, GLRX2, NPTX2, NLRP2, BUD13, DNASE1, IFRD1, RBMS2, TRIM39, MYLK,
KRT75, ITGA3, DOP1A, RNF114, NAXD, MICAL1, ANKMY1, ANKRD54, STAM, RIMOC1, C2orf76, FAM50B, CLPTM1L, CREG2, PLA2G6, VASP, ZC3H18, CHKA, ZKSCAN3, ABCC10, C17orf100, NCAPG2, CA4, DLGAP1, CILP2,
ANKRD29, SEC14L1, RARS2, RGS3, EOLA1, PATZ1, CNBD2, FCMR, REST, UQCC6, DNAL1, TUFM, ACER2, TOE1, CDK10, LRRC41, NRDC, TRPV3, DNAH14, SLC39A5, CYP46A1, SDK1, FRYL, HYLS1, CYB5R1,
RNF149, CHTF8, ARHGAP5, DAD1, TBCB, PAGR1, C1QBP, DCTN1, ANKRD20A8P, NBPF14, KHDC1, DCST2, CT45A10, USH1G, AARS1, TFPT, CCDC13, ZNF343, PHRF1, PDE1B, ATP13A3, STAU2, ZFYVE19, MORN4, COPS4,
TRAF4, COL23A1, TOR1AIP2, MREG, RNF215, RNF32, UNC45A, RAB27A, INSM2, AGTRAP, NELL1, ADAMTS17, WDR83OS, JMJD6, POC1B-GALNT4, ERI3, ARHGAP11B, ZC3HC1, B3GNT2, STK16, WDR87, PDIA5, MED26, DUSP8, LY9,
CLBA1, SBSPON, LAGE3, ADARB1, TRAFD1, TRAPPC14, LRRCC1, SLC12A6, NARS1, CHCHD5, KCNMB4, ZNF281, ZGPAT, RAB40C, TECPR1, IFT25, PSMD5, CSTF2T, NUP214, ZFAND2A, ENY2, TJP1, RNF169, TRAM1L1, ZNF841,
PNMA3, LZIC, HDDC3, NBPF12, C5, VPS72, POLR1F, TRIP10, LYSET, ZBTB26, OTOR, WDR1, RBM39, DEFB118, ACTN4, MRPL30, MCAM, SLC8A3, CPN2, SMKR1, VPS4A, PRKCSH, BCR, DMC1, ACSL3,
CAPZB, SEPTIN5, ZNF627, XKR9, GOLGA8B, ZNF799, MAPKAPK5, MACROH2A1, ZNF66, KCNA7, EIF2A, SLC6A14, ZMAT5, PPP1R15A, SNAPC4, LPCAT1, CMAS, IGF2BP3, CHM, ZBTB7C, OSBPL8, FZD9, VPS8, RPL6, FTSJ1,
PRDX1, GPR27, FER, CTDNEP1, UQCRH, TMEM256, SFTA3, FAM120AOS, YAP1, KCNH5, SFXN3, IPO11, NOTUM, DOC2B, GLYR1, AVPR1B, YAF2, TTYH2, LRATD1, NR2C2AP, FTSJ3, ZNF404, UBE2Z, EEF1AKMT2, ULK3,
BEX3, PUM3, MCL1, DPY19L4, TSLIG1, SH3GL1, ELAPOR1, SLC13A3, GAS1, ZNF207, FRS2, KIF21A, TMEM87A, TRAPPC11, TBC1D32, COXFA4L3, GTPBP10, SGMS2, VWA5A, NRGN, COL1A1, ANAPC11, CTHRC1, MSL1, RAP1GAP2,
VPS52, LIN54, PFN3, MZT1, FAM167A, DMXL1, ASXL2, YLPM1, MIB1, MESP2, MED1, CNKSR3, EID2B, APLF, RAB18, HEXIM2, BAG5, PYCR3, NUDT2, FLVCR1, GPR157, OLFM1, LOX, UFSP1, MCCC2,
SLC27A4, GAN, ARIH2, KPNA1, FEZ2, RNF14, LYRM1, TMBIM4, FOLR1, BORCS6, PZP, KLHL25, STK3, NAB2, MIS12, CTIF, VPS54, CKLF-CMTM1, TMEM59L, KSR1, COX17, SPNS3, ALDH3B2, PLEKHA3, ZNF485,
SMIM8, ETFDH, RPE, PFKFB4, RNASEH2C, MSH5, TMC7, ATP6V0A4, CPLX2, DNAH8, DPM1, NEK5, ZBTB7A, EEF1AKMT4-ECE2, HLA-G, VEPH1, RPL5, DDX49, LAMP1, SPATA31F1, ITGA2, P2RX4, DRC3, DPY19L1, KIF12,
FLVCR2, PRKCA, BAZ2A, TMPRSS11E, SESN1, PPRC1, KIAA1549L, METTL26, SH3BP5L, PNPLA8, HSF2, NOC4L, MOSPD2, AHCYL2, SELPLG, GIN1, SMCO1, SAMD4B, H2AC25, RPL7, CCNL1, H1-5, C1S, AOPEP, ZSCAN32,
LRRC14, DCPH1, RMND1, RAB37, USP30, ZNF687, ANAPC5, MYO1B, WNT16, MSTO1, MTF1, DCXR, INPP5B, PPARG, DNAI4, MEGF6, BEND3, CHST12, BCAS4, DDX6, FIGNL1, CASP6, TRPV6, MRPL12, TIFA,
TRAV17, PSMC5, LIG4, TCAF2, RAPGEFL1, RPL10L, TMEM255B, TDRD10, RNF130, QSOX1, RPS21, ARL13B, LAMTOR4, NCF4, SART3, PDE7B, CISD1, SPTAN1, CSNK1G1, TAGLN, SECISBP2L, MAST2, ZNF816, EPCAM, LYST,
DHX30, EIF2AK1, FAM135A, RGL1, ZNF501, ID3, NIT2, LRIG1, HAUS2, CELF1, RRAGA, PIK3AP1, HIBCH, MPLKIP, RPS23, GDE1, IGLV1-51, SGTB, IGHV4-30-2, EIF2S3B, CPA5, SF1, UBASH3B, SMIM39, ZNF514,
CFAP263, LGMN, WDR45B, OST4, ZNF365, CYCS, MAFB, CLN8, RAD51AP2, TAGAP, GSTCD, GFOD2, SDF2, NMT2, LCLAT1, NRG4, SMIM26, POLG2, ING1, EPS15L1, GLIS3, CCDC85A, NDUFC1, SAE1, RIN1,
ATP5MF-PTCD1, SH3BGRL3, ATP6V1H, TMUB1, ZNF233, SENP5, CAPS, EMB, ZDHHC2, SMIM14, NAT1, SPATA12, ZBTB10, HAO1, PLXNA3, EFCAB13, ADGRB2, GPR151, CAPN8, BPNT1, ZNF225, CDH12, SLC30A3, ZFHX2, ATF5,
CYP2J2, MPP1, PSRC1, KRT16, NDUFA11, LBHD1, AGTR1, DSCAML1, LPXN, ATP6V0D1, PLXNA2, MRPL38, TIMP2, FOXO4, TMC1, U2AF1L4, HCCS, MRPS9, SNX21, PREX1, SMG9, PRRT1B, TUBGCP3, WBP11, FUZ,
POU3F1, PCDHB10, PIK3R5, RFLNA, CD151, SLC22A24, ZNF358, GRB10, UPK1A, UNC80, NAP1L5, GALM, MEIS3, ENTPD7, MMD, POLDIP2, THNSL1, MSL3, AKAP9, ITPR1, CCDC85C, RNF139, MPZL3, TTLL5, FRA10AC1,
KIT, ZNF77, NDUFA5, RETREG3, ESPNL, FOXL2, GNPTAB, MC3R, FRRS1, JKAMP, ALDH7A1, HS6ST3, EXOC6, SPC24, ACAP1, EMP2, CAPG, TOR1A, TUT7, TMEM40, CHMP4C, KCNK13, KCNC1, NFYC, FAM3A,
MTA3, TMEM79, POLR3E, AOX1, AKT1, ABCB9, ULK1, LDHD, PITRM1, INAFM1, SKP2, ALPL, HMSD, KCNK5, ZNF14, RRBP1, RABL3, SNX14, PPT1, MRFAP1, GOLGA6A, DNAJC27, FBXO38, ADRA1D, CLCC1,
HENMT1, CBX8, STOML1, TRMT10A, GSPT1, UTP20, POGZ, TRMT13, ZNF670-ZNF695, MAP2K1, FBXO45, GDI1, TRGV8, TIA1, PAK1, FXYD6, FAM218A, SNN, MARCHF5, PPM1B, ZNF837, XPO1, WDR37, CSTF2, ENTPD8,
MTF2, PPL, C8orf58, CDC42BPA, SCAF8, HAVCR2, NSD2, NSUN2, CYBRD1, NOTCH4, TSHZ2, SLC25A44, ZHX1-C8orf76, PTEN, ZNF433, SERPINH1, HTR1A, LRRD1, ROCK1, PRR15L, NVL, MLEC, CASD1, LMNTD2, CD83,
MIDN, STK40, C16orf95, ZBTB20, B4GALT5, PDIA6, SPIN2B, IFNB1, DKC1, ZNF641, VIPAS39, FBXW5, MFN1, ZZZ3, BCS1L, SH3RF1, TMEM74, PSPH, ARMCX4, PSMA6, KCTD6, RUNDC1, SAT2, ERVV-1, TIMM8B,
RXYLT1, PLCB3, PIGB, MYO15B, RPL18A, EEF1A2, PABPC1, MTNAP1, ST8SIA4, XAB2, PCDHB11, NDUFB9, PHF13, FZD6, SPOCK1, ZFAT, CTSH, CDC25B, MPZL1, MAP3K1, MFGE8, BRPF3, SYNGR1, SLC8A2, COX4I1,
TSPAN17, POU6F2, MID1IP1, HEBP2, ALG8, ESYT3, STPG1, PPP2R3B, CAPZA2, NSDHL, PAQR9, TRIB3, RTP2, PCBP2, OSCP1, MINDY1, FLG2, NIFK, ATP10A, LRIG2, CCAR1, GTF2H4, SAP30BP, CD74, NDRG4,
IGHE, FPGS, ZNF431, LOXL2, ATP2A2, PNPLA7, AIDA, OSGEP, DUS2, RGS6, GEMIN5, NANS, C1QL1, PSME3IP1, SMIM1, KCNG3, THAP12, ACKR1, STARD6, TAOK3, ACAT1, EMC1, ARSA, SPATA46, CSNK1D,
PSME4, GRHPR, ST6GAL1, IL32, NOSIP, PRDM4, SLC9B1, ZNF45, CNOT7, TASP1, GART, LATS1, CNIH3, TMEM63B, RNF24, ZNF22, BAHD1, GNG3, NRG2, SF3B1, AKR1C3, PRR18, PEDS1-UBE2V1, MRPS18A, KLHDC4,
BCAM, HS3ST1, SRFBP1, GALNT3, MRPS23, ABHD17A, OAZ1, SENP8, BMAL1, CALD1, COL1A2, CST9, FYTTD1, THTPA, NR4A2, GMDS, RNASEH1, ZNF619, TM9SF2, ABLIM1, DIP2A, DHRS12, GGT1, ZFR, ZNF440,
TRIM62, NUF2, LGI1, ERVFRD-1, BCL10, EIF4B, RANBP9, ACTR5, UBAP2L, COX10, PHF5A, DYSF, PEX10, ZNF143, BBS4, GCN1, PPP1R2, WDHD1, DGKQ, ICE1, SH3BGRL2, FERMT2, GAL3ST3, ITGA9, SOX12,
OLFML3, GJA10, EME1, EXOC4, CLEC10A, YIF1B, ZNF473, IMPDH1, CCDC71L, CRYZL1, SH2D3A, SMC1A, UXS1, ADAMTS20, CDC123, RAB11B, VPS29, SEC23IP, RIPK4, ST6GALNAC4, ZNF23, C1orf122, SAAL1, FBXW7, KMT5B,
DST, SCAF11, NR6A1, UCKL1, ZC2HC1A, SCGB2A1, TOMM34, CAPN2, CIP2A, SERPINF1, PAQR8, OLIG3, ENTPD5, MCM5, EP300, ITGA5, OAZ3, CORO2B, IFTAP, COQ6, MTERF3, CUTC, MBL2, CCDC87, ABCB8,
HYCC2, TGFBR3, ORC2, POLE4, CARNMT1, HNRNPDL, TRIM9, RANBP1, TRIM23, PHF1, TMEM42, SON, FGFR4, UVRAG, RAD9B, ATXN2, CCDC167, STN1, SLC1A5, SLC25A40, BRSK2, ABHD6, AP3M2, KGD4, GASK1B,
KALRN, SYBU, SAP30L, MB21D2, ZNF730, RUFY2, KRIT1, BPIFC, SSH2, NGEF, SHKBP1, CLDN16, ASCC2, ETV2, PRXL2C, RPS11, CTXN2, ETF1, RNF225, MIER2, AFG3L2, LRRC27, PAAF1, PI15, CCDC122,
ACTR6, SPTBN2, STARD13, MCRIP2, DOCK8, TMEM135, NCLN, RBM22, NATD1, SHPRH, EMX2, ITGB3BP, TSPAN5, DPY19L3, HSD17B11, SAC3D1, COIL, E2F4, KRT79, UBA5, IFT52, TAF12, INTU, C8orf34, TEX55,
SLC8B1, CGB7, SCAMP4, C2CD2, NISCH, BZW1, TRIM35, PTP4A1, BRI3, ZWILCH, ZNF706, HSPA13, SERTAD3, FLOT1, CARD14, EPPK1, IZUMO1, MZB1, FHL1, SYT7, ZNF285, CLDN10, COL16A1, SLC68A1, DSCC1,
DDX3X, FETUB, ZZEF1, CD28, STOM, E2F7, VGLL4, NFIA, COQ3, RBM25, TMEM250, PGRMC2, DNAJB12, PCLAF, TRIM22, TMEM272, PMAIP1, SPEG, NR1H4, ELK4, CEBPG, B3GNT4, TTLL8, PMFBP1, BRIP1,
NPEPL1, IREB2, OTUD5, SERINC4, PDCD2, LRRTM3, KTN1, GOLGB1, PIK3R4, LMO7, ACTG1, UBE2F-SCLY, WSCD1, TNKS2, LUC7L3, HIGD2A, IDI1, ELP1, ZNF836, SLC38A6, NES, FRMD4B, GCDH, ZNF732, FGD4,
RCE1, LEF1, GABARAP, MNMIP1, RNF41, MALRD1, ADIRF, CNR1, LHX5, PKP4, SLC26A6, MORN2, SLC9A2, LRATD2, SFXN2, CYREN, TACC2, KCTD11, BHLHA15, CCNL2, PHB2, GALP, RAP1B, INIP, COL28A1,
GPAT3, AZIN2, NUP107, TSPAN1, VASN, VPS9D1, GUK1, OSTC, DHX58, POLR3C, TGFA, PLEKHG1, CEP152, AP5M1, SMARCA4, ACY1, DBNL, ATP9B, ACTN2, RNF166, MGAT5, ALAD, TYK2, RGS2, TRIM69,
XTBD1, ARMC7, KLHDC8A, NOL10, OR2B11, CBR3, ATR, MPRIP, SPINK4, H2AZ2, CDYL, DDX42, SLITRK1, ZMAT2, CNOT4, KCNH7, C1D, FOXN3, TRPM7, APP, SORBS2, CEP250, SLC17A7, GARNL3, METTL14,
FAM193A, VOPP1, SDR39U1, TMEM263, AP3M1, SLC25A39, PHKA1, ZNHIT3, GAP43, TRAJ6, TMEM238L, ZNF555, NMBR, DPCD, JAM3, SLC66A2, PPP4R2, NKAPD1, DNMT3A, SMAD3, CDH3, GCNT2, MAML1, RAI14, ARAF,
ST8SIA2, C4orf54, CDK17, ANKRD16, TEX14, TEF, XKRX, BICRA, ALPK3, USP21, RPS14, HSPA1A, CAPN14, CA12, HPSE2, CNDP1, NEDD4L, ABI1, DAGLA, CYB5A, FARP1, NPY1R, TRBJ2-5, MGAT1, CD109,
GABRB2, TRAJ35, BRD3, MCAT, ANKRD35, VWA5B2, INPP4A, IFNLR1, CCDC137, LMBR1L, PDIA4, TMBIM6, MYH9, MBP, ARB2A, FTL, ABHD1, OR6C6, SLC25A6, ESRP2, MB, CPQ, ABTB3, ZNF263, RAB28,
NUTM1, DLG2, NUP205, KANK2, ZNF547, FOXS1, HPX, CDC37, RBM14, ZBP1, LOXL3, SEL1L2, TSC22D3, ANP32A, TRAJ31, SRGAP1, ABCG2, BFSP1, ZER1, AKR1B15, INPP5K, COL9A3, TRIM28, SHPK, METRNL,
RUFY1, RANBP2, TMEM179B, C15orf40, MRTO4, UVSSA, GSTM3, HSP90B1, TAPT1, GREB1L, C1QL4, FEM1A, CAAP1, TEX53, POLR2E, POLB, HMGXB3, CZIB, NSMCE1, PGAP3, ZKSCAN1, ZNF282, TMEM106C, TAF11, PACSIN2,
MON1B, FOXJ3, CEBPZ, GTF2IRD1, DERL3, TDRD9, NUCKS1, MXI1, PCSK6, CUL3, NKX2-5, PRPF18, CBX5, MORF4L1, TYMS, DDX31, EFHB, IST1, GNL3, NPL, CENPL, RALGPS1, BMP8B, SLC2A1, TMEM216,
ERMAP, IGKV4-1, F2RL3, KCNT1, EGR4, DPP8, C3orf62, SPAG17, FZD3, ATPSCKMT, SYS1-DBNDD2, VLDLR, OTOP2, ZKSCAN8, GINS2, VPS26C, ZNF367, GRPEL1, PLEC, ZNF397, HSPBP1, NUAK1, CLCN2, SRRT, FMR1,
NFAT5, CTSA, RBAK, XRCC1, LAX1, ADGRV1, PSMB10, EIF4ENIF1, ZNF165, SEC63, PWWP2A, COMT, GDF6, TSKU, DHX9, FBXW8, ZNF385B, USP48, ZNF394, NOLC1, DNAJB6, NKAIN1, STIMATE-MUSTN1, BPTF, SLC52A2,
PGAP6, OR8S1, TNF, PRSS23, VCPKMT, HRCT1, ATP5F1E, PABPC4, RPS13, ZPBP2, RAP2B, CFAP206, FAM234B, BROX, KDSR, ATAD1, CANX, HTR5A, ADCY5, CCAR2, SLC25A1, TRBV30, CNIH4, GMPR, PLOD1,
PLCXD3, SRP9, CYB5R4, CUEDC1, CDK6, ORAI1, BZW2, ARL15, COLQ, CYP1A2, ARHGEF6, STX4, ZNF48, QRICH1, YIPF5, PYROXD2, ZFYVE9, GNE, CEP63, KHDRBS1, USP36, ADNP, TMEM205, DARS2, HERC4,
PROP1, LOC645967, TIAM1, SLC6A7, HACL1, TARS2, FBXL9P, KIF4A, STK4, PEX13, SUPT3H, SMARCAL1, MEPCE, ZNF839, YTHDC2, ANKRD37, MAP2K2, HRK, BRIX1, ATM, CINP, CEP57L1, CARS1, HOXB7, IHO1,
RUNX3, VPS35L, PSMB2, MTR, ATF7IP2, KAT14, SNRPC, NFATC4, ZCCHC2, CXCL16, NDUFA6, ZBED4, SPRYD4, VTN, CDKN2D, SDHAF2, ZSCAN30, LRFN3, TPM3, OSGIN1, TP53INP2, PAWR, MAN2B1, RBM18, ACAD8,
CCNB1IP1, BTBD7, SELENOH, SYDE1, NOTO, ATP5PO, ASAP1, POLR1H, BICD2, ANAPC10, TTC12, ANKRD20A4P, CLPB, MAP1LC3B2, SCRN1, ENTREP3, MCM2, R3HCC1L, CGN, PIGU, NUDT17, TRIM16L, RSRP1, RNF145, PRR4,
CHTOP, CRISPLD2, MAPKAP1, DLEU1, MFAP3L, HRH3, RPS27L, APBA3, PSME1, MYO9A, CD2AP, MDP1, GAS2, ARAP1, RASAL1, PURA, SUPT4H1, PCSK4, MAU2, HIVEP1, LOC402624, KLHL26, RAD1, CPNE1, DFFA,
PLEKHA5, CLIC1, AP4B1, MTUS1, METRN, PLSCR1, RHPN1, PTK2B, ZDHHC13, MARCKS, TMCO6, HDAC11, ITPRID2, RBM33, DEPDC1B, ZKSCAN5, DENND1B, POP4, REXO5, COL4A2, RPGRIP1L, SYNE1, ZBTB37, PLEKHG5, ZNF680,
PRDM6, MYH6, LGALS3BP, MEAF6, TOR1AIP1, TPM2, ADCY8, DUOX2, UBXN6, CBFA2T2, FBXO33, CYP4F8, ST3GAL4, TRAV13-2, H2BC9, NLE1, KDM7A, CXCR3, ZSCAN21, TRAPPC8, MOSMO, RAD51AP1, SRRM1, MGA, CCDC150,
RBM5, RBM6, SRCAP, PATE1, PSMB6, FAM3B, POP1, AAMP, ORAI3, SUMO1, CENPA, NUBPL, ANKRD50, SYP, TOGARAM1, BCORL1, PRKCI, ZBTB38, HNRNPA1, PIAS3, RMDN2, MGP, TOMM40L, SLC15A4, RLN3,
MYH15, TMEM41A, MRPS14, SLC17A6, VAMP5, TSG101, HIGD1C, SQLE, MAP1LC3A, ZNF784, AGK, LST1, SGTA, THBS3, PTCD2, SCIN, MCU, BTNL9, ZNF561, NUP88, ADGRL2, BCKDHB, CRISP1, PDE7A, PSKH1,
DNAH2, GFER, SNTA1, PDE5A, SLC30A8, GCAT, CPLX1, MT-ND1, SWAP70, PRMT3, TXLNB, UBXN1, TMEM238, SETD6, SMIM12, FN3KRP, UCHL3, NEMP2, MTAP, AFP, CHAC2, POMT2, SLC15A2, BNIP3, FKTN,
CCDC3, PFKFB3, MMACHC, FBLIM1, FABP4, ZNF75D, SCNN1A, GRHL1, ZNF684, TRAJ44, RAB26, STMP1, ATF7, HECW2, HOXC6, SPTY2D1, CLTC, SPAG4, MRPS16, CYP2E1, NKX2-1, TMEM132B, HSF1, LSG1, FAM174A,
FIBCD1, SIPA1L2, POLR3A, C2orf80, KRT74, PNMA6E, DRAM2, KIAA1217, RGS19, ZNF512B, TNRC6B, LRRC8E, PLEKHA1, SNU13, PALS1, CAB39, SNRPF, TMED1, ORC6, SLC22A17, CHD9, SPHKAP, EXOSC2, HSD17B2, BTRC,
EFCAB6, PROSER3, THUMPD1, GLB1L2, PCTP, LRGUK, CACFD1, CERT1, ZNF319, BRD9, ECT2, PSAPL1, HSPA9, TAB2, IL20, ATP5PD, GALNT1, CYTH1, RHOQ, HEATR5A, CCDC33, MTFR1, NOB1, LPP, ISCA1,
ALDOA, RTL5, COPS5, EDEM3, DDIT4, ZNF718, DDR1, CACNA1H, NFATC3, MTRFR, RIIAD1, DRC9, PRRT2, PTRH1, ZNF506, SRP19, CD79B, C1R, ZBTB7B, GPR6, UST, PPP1R35, ZCRB1, CEND1, RSF1,
TAMALIN, EFNA3, IMPACT, IFT54, TTC33, TRPS1, LRRC1, INTS7, FHDC1, NYNRIN, ZNF76, DEGS2, REEP6, KRTAP10-12, ZNF420, CDC40, SRSF11, MAT2B, ZNF571, FIP1L1, RARRES2, SGSM2, EIF4G3, ANP32E, EIF5A2,
RIPOR3, HMGXB4, ZNF546, LCK, USP39, GLA, SPATS2, STAT4, SLC71A3P, PPP2R1A, C12orf57, NSMAF, TUB, SMYD4, MS4A14, SERPINA4, PARP12, PAFAH2, PPP1R12C, PPIL3, PRKAB1, MATR3, SOCS1, ADIPOR2, CREBRF,
CIBAR1, PSMC4, KPNA6, GABPB2, SLC25A29, NOL4L, PFN1, PTPRN, SPATC1, BACH1, PHLPP2, IMMP2L, FHIP1A, AMN1, RPUSD2, DDX4, TENM4, GVQW3, SLC16A7, AGO4, TM4SF18, C10orf143, LRRC3B, BMERB1, LDB1,
ATRN, PNISR, SUSD3, ABRACL, WNT3, MAN1A1, MERTK, ACVR2B, CCR10, DNAH5, SLC16A1, ZNF18, BBS10, ANXA11, SREBF2, IL12RB1, DNM2, ISLR, CAPRIN2, NCAPD2, LNPK, KCNJ13, UBE2E2, ZNF672, MTX2,
SEC31A, APOF, APEH, CENPM, SPARC, SPIDR, MEX3B, ZNF664, HSP90AB1, LRRIQ1, TGFBI, EXOSC3, IPO8, NDRG2, SPEF2, CDKN1A, BMP1, TM4SF4, ADAM28, ELOVL4, SF3A3, IGFBP2, GTPBP1, ZNF155, TUBG1,
POM121C, RIC8B, HACD2, FAM241A, GPR146, YPEL5, PPP1R21, TDRD7, TMEM256-PLSCR3, NHERF1, GABRA6, RYBP, HYPK, DDX39B, MFN2, ZSCAN2, MYL12A, GH1, BAG2, TMEM229B, TUSC1, PHF23, ARPIN-AP3S2, ARL8B, HMGCL,
KIFAP3, TRIM5, TSPYL2, ZNF527, EPRS1, GMNC, SLTM, SLC25A37, POM121L2, ADAM15, SLC36A1, TAF1D, H1-4, LRP11, SNX11, FRAT1, PDE6A, GJB1, ZNF629, ZNF3, AGAP2, UBE2C, C5AR1, SLC25A5, ANO6,
NAA35, YWHAH, SDC4, CHCHD6, TTC6, FUCA2, SH3TC1, DCP1A, MAGI1, DMAC2L, ATP5PF, EEF1B2, ZPR1, EXOSC9, LDHB, NRXN1, MTMR7, ABCA2, FBXL2, MSI2, NRL, PGPEP1, FAM229B, PRADC1, CASP9,
KIAA2012, NF1, SOX2, APBB1, MRPL42, SPINK1, PRKN, THAP7, INTS9, RASSF5, CFAP91, PER3, SORT1, RNF187, NECAB3, CEP85, PLCXD1, SMAD7, SNIP1, GDPD1, HPS5, SNX31, LYZ, EDC3, FBXO21,
NPAS4, TMEM217, CATIP, PRAP1, PRMT6, GRB14, MXD3, SLC16A5, TRAJ7, MIOS, MYL1, CCDC43, KIF3C, METTL3, KMT2B, MTBP, CASTOR1, SLC38A4, TRAF3IP2, BLZF1, LYSMD3, RPL39L, IL15RA, H2AJ, TFG
